Relations of Homo sapiens XAB2 in curated interaction databases, through Pathway Commons

XAB2 interacts with AAR2 (BioGRID) [PMID 33961781]; ABCB7 (IntAct/BioGRID) [PMID 30021884]; ACTC1 (BioGRID) [PMID 30890647]; AKAP12 (BioGRID) [PMID 35831314]; AQR (IntAct/DIP/BioGRID) [PMID 24981860, 25599396, 26344197, 28502770]; AR (BIND/IntAct/BioGRID) [PMID 16137620, 33640491]; ATF1 (BioGRID) [PMID 29884807]; ATF2 (BIND) [PMID 15546613]; BAG2 (BioGRID) [PMID 33961781]; BCAR1 (BioGRID) [PMID 33001583]; BCAS2 (IntAct/BioGRID) [PMID 28502770, 33961781]; BLVRA (BIND) [PMID 16137620]; BRD4 (BioGRID) [PMID 32416067]; BUD31 (IntAct) [PMID 28502770]; C9orf78 (BioGRID) [PMID 35241646]; CACHD1 (IntAct/HPRD) [PMID 12421765]; CARM1 (BIND) [PMID 16137620]; CASC3 (IntAct) [PMID 28502770]; CCDC12 (BioGRID) [PMID 33961781]; CD44 (IntAct/BioGRID) [PMID 28514442, 33961781]; CDC40 (IntAct/BioGRID) [PMID 26344197, 28502770]; CDC5L (IntAct/BioGRID) [PMID 28502770, 29395067, 31413325]; CDC6 (BIND) [PMID 16109380]; CDK8 (IntAct/BioGRID) [PMID 29568061]; CEP170 (IntAct) [PMID 35709258].
XAB2 interacts with CFTR (IntAct) [PMID 36012204]; CHD4 (BioGRID) [PMID 28977666]; CIT (BioGRID) [PMID 31586073]; CLDN11 (BIND) [PMID 15924147]; COPG1 (BioGRID) [PMID 35831314]; CPSF1 (HPRD) [PMID 17289029]; CPSF6 (BioGRID) [PMID 35271311]; CREBBP (BIND) [PMID 15829968]; CRNKL1 (IntAct/BioGRID) [PMID 26344197, 28502770]; CSH1 (HPRD) [PMID 10944529]; CSH2 (HPRD) [PMID 10944529]; CTNNB1 (BIND/HPRD) [PMID 15829968, 17289029]; CTNNBL1 (BioGRID) [PMID 35271311]; CUL3 (IntAct/BioGRID) [PMID 21145461]; CWC15 (IntAct) [PMID 28502770]; CWC22 (IntAct) [PMID 28502770]; DDOST (IntAct/BioGRID) [PMID 30021884]; DDRGK1 (BioGRID) [PMID 32807901]; DDX23 (BioGRID) [PMID 26344197]; DDX41 (IntAct) [PMID 25920683]; DHX15 (BioGRID) [PMID 26344197]; DHX16 (IntAct/BioGRID) [PMID 22365833]; DHX8 (IntAct/BioGRID) [PMID 26186194, 28502770, 28514442, 33961781, 34079125]; DNAJB4 (HPRD) [PMID 17289029]; DNAJC17 (BioGRID) [PMID 33961781, 35271311].
XAB2 interacts with DOT1L (BioGRID) [PMID 35850772]; DSCR9 (IntAct) [PMID 35914814]; DVL3 (IntAct/BioGRID) [PMID 28514442, 33961781]; E2F4 (BIND/BioGRID) [PMID 11799067, 15525513, 15782160, 35253629]; EAPP (BioGRID) [PMID 28561026]; EEF1AKMT3 (BioGRID) [PMID 33961781]; EFTUD2 (IntAct/BioGRID) [PMID 26344197, 28502770, 33961781]; EIF4A3 (IntAct/BioGRID) [PMID 23084401, 28502770]; ELAVL2 (IntAct/BioGRID) [PMID 28514442, 33961781]; EP300 (BIND/BioGRID) [PMID 16137620, 33742100]; EPHA1 (IntAct) [PMID 31413325]; ERCC6 (IntAct/BioGRID/HPRD) [PMID 10944529]; ERCC8 (IntAct/BioGRID/HPRD) [PMID 10944529]; ESR1 (IntAct/BioGRID) [PMID 31527615]; ESR2 (BioGRID) [PMID 29509190]; FANCD2 (BioGRID) [PMID 31180492]; FUS (BioGRID) [PMID 29884807]; GLIS2 (IntAct/BioGRID/HPRD) [PMID 17289029]; GPSM2 (HPRD) [PMID 17289029]; H4C1 (BioGRID) [PMID 30804502]; H4C11 (BioGRID) [PMID 30804502]; H4C12 (BioGRID) [PMID 30804502]; H4C13 (BioGRID) [PMID 30804502]; H4C14 (BioGRID) [PMID 30804502]; H4C15 (BioGRID) [PMID 30804502].
XAB2 interacts with H4C16 (BioGRID) [PMID 30804502]; H4C2 (BioGRID) [PMID 30804502]; H4C3 (BioGRID) [PMID 30804502]; H4C4 (BioGRID) [PMID 30804502]; H4C5 (BioGRID) [PMID 30804502]; H4C6 (BioGRID) [PMID 30804502]; H4C8 (BioGRID) [PMID 30804502]; H4C9 (BioGRID) [PMID 30804502]; HDAC11 (IntAct/BioGRID) [PMID 23752268]; HDLBP (BioGRID) [PMID 36244648]; HMGA1 (BIND) [PMID 15924147]; HNRNPA1 (BioGRID) [PMID 22446626]; HNRNPC (BioGRID) [PMID 33961781]; HNRNPCL1 (BioGRID) [PMID 33961781]; HNRNPCL2 (BioGRID) [PMID 33961781]; HNRNPUL2 (BioGRID) [PMID 33961781]; HSPA1A (BioGRID) [PMID 32687490]; HSPA1B (BioGRID) [PMID 32687490]; HSPA7 (BioGRID) [PMID 32687490]; HSPB8 (BioGRID) [PMID 33961781]; HTT (IntAct) [PMID 32814053]; HULC (BioGRID) [PMID 32572027]; IFI16 (BioGRID) [PMID 25693804]; IK (IntAct/BioGRID) [PMID 22365833]; ILF2 (BioGRID) [PMID 33961781].
XAB2 interacts with ILF3 (IntAct/BioGRID) [PMID 22365833]; ISY1 (IntAct/DIP/BioGRID) [PMID 22365833, 24981860, 25599396, 26344197, 32296183, 33961781]; JUN (BIND) [PMID 15546613]; KAT5 (BIND) [PMID 15829968]; KIAA1143 (IntAct/BioGRID) [PMID 28514442, 33961781]; KIFAP3 (IntAct/BioGRID) [PMID 26496610]; LIN28B (BioGRID) [PMID 33961781]; MAGOH (IntAct/BioGRID) [PMID 23084401]; MAGOHB (IntAct) [PMID 28502770]; MAPRE2 (BioGRID) [PMID 35831314]; MBD3 (BIND) [PMID 14633992]; MCM5 (BIND) [PMID 16109380]; MECP2 (BIND/BioGRID) [PMID 14633992, 24981860]; MED1 (BIND) [PMID 16137620]; MEN1 (BioGRID) [PMID 35850772]; MIR106B (BioGRID) [PMID 28431233]; MIR34B (BioGRID) [PMID 28431233]; MIRLET7E (BioGRID) [PMID 28431233]; MIRLET7G (BioGRID) [PMID 28431233]; MIRLET7I (BioGRID) [PMID 28431233]; MYC (BioGRID) [PMID 30415952, 36424410]; NAA40 (BioGRID) [PMID 33916271]; NCBP3 (IntAct) [PMID 32960270]; NCOA1 (BIND) [PMID 16137620]; NCOA2 (BIND) [PMID 16137620].
XAB2 interacts with NCOA3 (BIND) [PMID 16137620]; NFKBIL1 (BioGRID) [PMID 33961781]; NKAPD1 (IntAct/BioGRID) [PMID 28514442, 33961781]; NR2C2 (BioGRID) [PMID 30463901]; NTRK1 (BioGRID) [PMID 25921289]; NUP42 (BioGRID) [PMID 33961781]; NUP50 (BioGRID) [PMID 34079125]; OBSL1 (BioGRID) [PMID 24711643]; ODF2 (IntAct) [PMID 35709258]; ORC1 (BIND) [PMID 16109380]; ORC2 (BIND) [PMID 15910003, 16109380]; ORC4 (BIND) [PMID 16109380]; PABPC5 (BioGRID) [PMID 33961781]; PLEKHA4 (BioGRID) [PMID 31091453]; PLRG1 (IntAct/BioGRID) [PMID 22939629, 26344197, 28502770, 28514442, 33961781]; PLXNA2 (BioGRID) [PMID 26344197]; PML (BioGRID) [PMID 34795231]; PNN (IntAct/BioGRID) [PMID 28514442, 33961781]; POLR2A (BIND/IntAct/BioGRID/HPRD) [PMID 10944529, 15899964, 16916636]; PPIE (IntAct/DIP/BioGRID/HPRD) [PMID 16189514, 22365833, 24981860, 25416956, 25599396, 26186194 and 4 more]; PPIL1 (IntAct/BioGRID) [PMID 28502770, 33961781]; PPP4R3A (IntAct/BioGRID) [PMID 26496610, 35831314]; PRKN (BioGRID) [PMID 35509820]; PRKRIP1 (IntAct) [PMID 28502770]; PRMT1 (BioGRID) [PMID 34728620].
XAB2 interacts with PRPF19 (IntAct/BioGRID) [PMID 22939629, 26344197, 28502770, 28514442, 33961781, 35271311]; PRPF3 (BioGRID) [PMID 26344197]; PRPF31 (BioGRID) [PMID 22939629, 26344197]; PRPF8 (IntAct/BioGRID) [PMID 28502770, 28515276, 34079125]; PSG11 (BioGRID) [PMID 33961781]; PURG (BioGRID) [PMID 33961781]; PYHIN1 (BioGRID) [PMID 28077445]; RABGAP1L (BioGRID) [PMID 35320721]; RAF1 (BioGRID) [PMID 36244648]; RALY (BioGRID) [PMID 33961781]; RALYL (IntAct/BioGRID) [PMID 26186194, 28514442, 33961781]; RBFOX2 (HPRD) [PMID 17289029]; RBL2 (BIND) [PMID 15525513]; RBM22 (IntAct) [PMID 28502770]; RBM39 (BioGRID) [PMID 28302793, 35271311]; RBM8A (IntAct) [PMID 28502770]; RC3H1 (BioGRID) [PMID 30209976]; REC8 (IntAct/BioGRID) [PMID 24981860]; RNF2 (BioGRID) [PMID 24457600]; RNPS1 (BioGRID) [PMID 33961781]; RRP1B (IntAct) [PMID 20926688]; RUVBL1 (BIND) [PMID 15829968]; SAFB2 (BioGRID) [PMID 35831314]; SENP3 (BioGRID) [PMID 26511642]; SERPINB13 (BIND) [PMID 15829968].
XAB2 interacts with SF3A1 (BioGRID) [PMID 22939629, 26344197, 35271311]; SF3A3 (BioGRID) [PMID 26344197]; SF3B2 (IntAct/BioGRID) [PMID 22365833, 35831314]; SF3B3 (BioGRID) [PMID 26344197, 35831314]; SIRT7 (BioGRID) [PMID 22586326]; SLU7 (IntAct) [PMID 28502770]; SMAD9 (BIND/HPRD) [PMID 15231748]; SNIP1 (BioGRID) [PMID 30404004]; SNRNP200 (IntAct/BioGRID) [PMID 26344197, 28502770]; SNRNP40 (IntAct/BioGRID) [PMID 28502770, 33961781, 37689310]; SNRNP70 (BioGRID) [PMID 29802200]; SNRPA (BioGRID) [PMID 35271311]; SNRPA1 (IntAct/DIP/BioGRID) [PMID 22939629, 25599396, 26186194, 28502770, 28514442, 33961781]; SNRPB (IntAct/BioGRID) [PMID 28502770, 33961781, 35271311]; SNRPB2 (IntAct/BioGRID) [PMID 28502770, 33961781]; SNRPC (BioGRID) [PMID 35271311]; SNRPD1 (IntAct) [PMID 28502770]; SNRPD2 (IntAct) [PMID 28502770]; SNRPD3 (IntAct/BioGRID) [PMID 28502770, 33961781]; SNRPE (IntAct/BioGRID) [PMID 28502770, 28514442, 33961781]; SNRPF (IntAct/BioGRID) [PMID 28502770, 28514442, 33961781, 35271311]; SNRPG (IntAct/BioGRID) [PMID 28502770, 28514442, 33961781]; SNRPGP15 (IntAct) [PMID 28514442]; SNRPN (IntAct/BioGRID) [PMID 28514442, 33961781]; SNW1 (IntAct/BioGRID) [PMID 22365833, 28502770, 33961781].
XAB2 interacts with SP1 (BIND) [PMID 15838506]; SRRM2 (IntAct) [PMID 28502770]; SRSF3 (BioGRID) [PMID 33961781]; SRSF6 (BioGRID) [PMID 33961781]; SRSF7 (BioGRID) [PMID 33961781]; STAU1 (BioGRID) [PMID 36232890]; SUMO2 (BioGRID) [PMID 32786267]; SUZ12 (BioGRID) [PMID 24457600]; SYF2 (IntAct/BioGRID) [PMID 28502770, 28514442, 33961781]; TADA2A (BioGRID) [PMID 20508642]; TAF1 (BIND) [PMID 15899964, 15988478]; TAF15 (BioGRID) [PMID 29884807]; TBP (BIND) [PMID 16137620]; TERF2IP (BioGRID) [PMID 34079125]; TIPARP (BioGRID) [PMID 35439318]; TLK2 (IntAct) [PMID 33323470]; TMEM192 (BioGRID) [PMID 33545068]; TOP1 (BioGRID) [PMID 35271311]; TP53 (BIND/BioGRID) [PMID 16009130, 34795231]; TP73 (BIND) [PMID 15893728]; TRIM67 (BioGRID) [PMID 36215168]; TSSC4 (IntAct/BioGRID) [PMID 26186194, 28514442, 28561026, 33961781]; U2AF2 (HPRD) [PMID 17289029]; USB1 (IntAct/BioGRID) [PMID 26186194, 28514442, 33961781]; USP53 (BioGRID) [PMID 35654790].
XAB2 interacts with VIRMA (BioGRID) [PMID 29507755]; WDR83 (IntAct/BioGRID) [PMID 26186194, 28514442, 33961781]; WNK1 (HPRD) [PMID 17289029]; WWOX (BioGRID) [PMID 24550385]; XPA (IntAct/BioGRID/HPRD) [PMID 10944529]; XRCC5 (BIND) [PMID 15910003]; XRCC6 (BioGRID) [PMID 30585729]; YJU2 (IntAct/BioGRID) [PMID 26186194, 28514442, 33961781]; YJU2B (BioGRID) [PMID 33961781]; ZC3H11A (BioGRID) [PMID 33961781]; ZC3H18 (IntAct/BioGRID) [PMID 28514442, 29298432, 33961781]; ZCCHC10 (BioGRID) [PMID 33961781]; ZNF830 (IntAct/DIP/BioGRID) [PMID 24981860, 25599396, 26627737]; ZRANB1 (BioGRID) [PMID 35944360].
XAB2 is in a complex with ACIN1 (CORUM) [PMID 12226669]; ALYREF (CORUM) [PMID 11991638, 12226669]; AQR (IntAct/CORUM) [PMID 11991638, 12226669, 14681455, 25599396, 37165190, 37369199]; BCAS2 (CORUM) [PMID 12226669]; BUD13 (CORUM) [PMID 12226669]; BUD31 (CORUM) [PMID 12226669]; CACTIN (CORUM) [PMID 11991638, 12226669]; CD2BP2 (CORUM) [PMID 12226669]; CDC40 (CORUM) [PMID 11991638, 12226669]; CDC5L (CORUM) [PMID 11991638, 12226669]; CDK12 (CORUM) [PMID 12226669]; CFAP20 (CORUM) [PMID 12226669]; CIRBP (CORUM) [PMID 12226669]; CPSF6 (CORUM) [PMID 12226669]; CRNKL1 (CORUM) [PMID 11991638, 12226669]; CTNNBL1 (CORUM) [PMID 12226669]; CWC15 (CORUM) [PMID 11991638, 12226669]; CWC22 (CORUM) [PMID 11991638, 12226669]; CWC27 (CORUM) [PMID 11991638]; DDX17 (CORUM) [PMID 12226669]; DDX23 (CORUM) [PMID 11991638, 12226669]; DDX39B (CORUM) [PMID 12226669]; DDX3X (CORUM) [PMID 12226669]; DDX41 (CORUM) [PMID 11991638, 12226669]; DDX46 (CORUM) [PMID 12226669].
XAB2 is in a complex with DDX5 (CORUM) [PMID 11991638, 12226669]; DHX15 (CORUM) [PMID 12226669]; DHX16 (CORUM) [PMID 12226669]; DHX35 (CORUM) [PMID 11991638]; DHX38 (CORUM) [PMID 11991638, 12226669]; DHX8 (CORUM) [PMID 11991638, 12226669]; DHX9 (CORUM) [PMID 12226669]; DNAJC8 (CORUM) [PMID 12226669]; EFTUD2 (CORUM) [PMID 11991638, 12226669]; EIF4A3 (CORUM) [PMID 11991638, 12226669]; ESS2 (CORUM) [PMID 11991638, 12226669]; FRG1 (CORUM) [PMID 11991638]; GPATCH1 (CORUM) [PMID 11991638]; HNRNPA1 (CORUM) [PMID 11991638]; HNRNPA2B1 (CORUM) [PMID 11991638]; HNRNPA3 (CORUM) [PMID 11991638]; HNRNPC (CORUM) [PMID 11991638]; HNRNPF (CORUM) [PMID 11991638]; HNRNPH1 (CORUM) [PMID 11991638]; HNRNPK (CORUM) [PMID 11991638]; HNRNPM (CORUM) [PMID 11991638]; HNRNPR (CORUM) [PMID 11991638]; HNRNPU (CORUM) [PMID 11991638]; HTATSF1 (CORUM) [PMID 12226669]; IGF2BP3 (CORUM) [PMID 12226669].
XAB2 is in a complex with IK (CORUM) [PMID 12226669]; ISY1 (IntAct/CORUM) [PMID 11991638, 12226669, 14681455, 25599396, 37165190, 37369199]; LSM2 (CORUM) [PMID 11991638, 12226669]; LSM3 (CORUM) [PMID 11991638, 12226669]; LSM4 (CORUM) [PMID 12226669]; LSM6 (CORUM) [PMID 12226669]; LSM7 (CORUM) [PMID 12226669]; LUC7L3 (CORUM) [PMID 12226669]; MAGOH (CORUM) [PMID 11991638, 12226669]; MFAP1 (CORUM) [PMID 12226669]; MOV10 (CORUM) [PMID 12226669]; MTREX (CORUM) [PMID 11991638, 12226669]; NCBP1 (CORUM) [PMID 12226669]; NCBP2 (CORUM) [PMID 12226669]; NUDT21 (CORUM) [PMID 12226669]; PABPC1 (CORUM) [PMID 11991638, 12226669]; PAXBP1 (CORUM) [PMID 12226669]; PLRG1 (CORUM) [PMID 11991638, 12226669]; PNN (CORUM) [PMID 11991638]; PPIE (IntAct/CORUM) [PMID 11991638, 12226669, 14681455, 25599396, 37165190, 37369199]; PPIH (CORUM) [PMID 12226669]; PPIL1 (CORUM) [PMID 11991638, 12226669]; PPIL2 (CORUM) [PMID 12226669]; PPIL3 (CORUM) [PMID 11991638, 12226669]; PPM1G (CORUM) [PMID 12226669].
XAB2 is in a complex with PPWD1 (CORUM) [PMID 11991638, 12226669]; PRP4K (CORUM) [PMID 11991638, 12226669]; PRPF18 (CORUM) [PMID 12226669]; PRPF19 (CORUM) [PMID 11991638, 12226669]; PRPF3 (CORUM) [PMID 12226669]; PRPF31 (CORUM) [PMID 12226669]; PRPF4 (CORUM) [PMID 12226669]; PRPF40A (CORUM) [PMID 12226669]; PRPF6 (CORUM) [PMID 11991638, 12226669]; PRPF8 (CORUM) [PMID 11991638, 12226669]; PUF60 (CORUM) [PMID 12226669]; RALY (CORUM) [PMID 11991638]; RBM15 (CORUM) [PMID 12226669]; RBM17 (CORUM) [PMID 12226669]; RBM22 (CORUM) [PMID 11991638, 12226669]; RBM25 (CORUM) [PMID 12226669]; RBM39 (CORUM) [PMID 12226669]; RBM8A (CORUM) [PMID 11991638, 12226669]; RBMX (CORUM) [PMID 11991638]; RNPS1 (CORUM) [PMID 12226669]; SART1 (CORUM) [PMID 11991638, 12226669]; SF1 (CORUM) [PMID 12226669]; SF3A1 (CORUM) [PMID 11991638, 12226669]; SF3A2 (CORUM) [PMID 11991638, 12226669]; SF3A3 (CORUM) [PMID 11991638, 12226669].
XAB2 is in a complex with SF3B1 (CORUM) [PMID 11991638, 12226669]; SF3B2 (CORUM) [PMID 11991638, 12226669]; SF3B3 (CORUM) [PMID 11991638, 12226669]; SF3B4 (CORUM) [PMID 12226669]; SF3B6 (CORUM) [PMID 12226669]; SLU7 (CORUM) [PMID 11991638, 12226669]; SMNDC1 (CORUM) [PMID 12226669]; SMU1 (CORUM) [PMID 12226669]; SNRNP200 (CORUM) [PMID 11991638, 12226669]; SNRNP27 (CORUM) [PMID 12226669]; SNRNP40 (CORUM) [PMID 11991638, 12226669]; SNRNP70 (CORUM) [PMID 12226669]; SNRPA (CORUM) [PMID 12226669]; SNRPA1 (CORUM) [PMID 11991638, 12226669]; SNRPB (CORUM) [PMID 11991638, 12226669]; SNRPB2 (CORUM) [PMID 11991638, 12226669]; SNRPC (CORUM) [PMID 12226669]; SNRPD1 (CORUM) [PMID 11991638, 12226669]; SNRPD2 (CORUM) [PMID 11991638, 12226669]; SNRPD3 (CORUM) [PMID 11991638, 12226669]; SNRPE (CORUM) [PMID 11991638, 12226669]; SNRPF (CORUM) [PMID 11991638, 12226669]; SNRPG (CORUM) [PMID 11991638, 12226669]; SNU13 (CORUM) [PMID 12226669]; SNW1 (CORUM) [PMID 11991638, 12226669].
XAB2 is in a complex with SPEN (CORUM) [PMID 12226669]; SRRM1 (CORUM) [PMID 11991638, 12226669]; SRRM2 (CORUM) [PMID 11991638, 12226669]; SRRT (CORUM) [PMID 12226669]; SRSF1 (CORUM) [PMID 11991638, 12226669]; SRSF11 (CORUM) [PMID 12226669]; SRSF2 (CORUM) [PMID 12226669]; SRSF3 (CORUM) [PMID 12226669]; SRSF4 (CORUM) [PMID 12226669]; SRSF5 (CORUM) [PMID 12226669]; SRSF6 (CORUM) [PMID 12226669]; SRSF7 (CORUM) [PMID 12226669]; SRSF9 (CORUM) [PMID 12226669]; SYF2 (CORUM) [PMID 11991638, 12226669]; SYNCRIP (CORUM) [PMID 11991638]; TCERG1 (CORUM) [PMID 12226669]; TFIP11 (CORUM) [PMID 11991638, 12226669]; THOC1 (CORUM) [PMID 12226669]; THOC2 (CORUM) [PMID 12226669]; THOC3 (CORUM) [PMID 12226669]; THOC5 (CORUM) [PMID 12226669]; THOC6 (CORUM) [PMID 12226669]; THOC7 (CORUM) [PMID 12226669]; TRA2B (CORUM) [PMID 12226669]; TRIR (CORUM) [PMID 12226669].
XAB2 is in a complex with TXNL4A (CORUM) [PMID 12226669]; U2AF1 (CORUM) [PMID 11991638, 12226669]; U2AF2 (CORUM) [PMID 12226669]; U2SURP (CORUM) [PMID 12226669]; USP39 (CORUM) [PMID 12226669]; VIRMA (CORUM) [PMID 12226669]; WBP11 (CORUM) [PMID 12226669]; WDR83 (CORUM) [PMID 11991638]; WTAP (CORUM) [PMID 12226669]; ZCCHC8 (CORUM) [PMID 11991638]; ZNF207 (CORUM) [PMID 12226669]; ZNF830 (IntAct) [PMID 14681455, 25599396, 37165190, 37369199].